Organism: Homo sapiens
Source: miEAA, GO Annotations indirect mature

microRNAs (111):
hsa-miR-6129 hsa-miR-6504-5p hsa-miR-7855-5p hsa-miR-877-3p hsa-miR-219b-3p hsa-miR-4802-5p hsa-miR-302f hsa-let-7g-5p hsa-miR-379-5p hsa-miR-3609 hsa-let-7a-5p hsa-miR-4458 hsa-miR-410-5p hsa-miR-17-5p hsa-miR-8068 hsa-miR-7843-3p hsa-miR-423-5p hsa-miR-6795-3p hsa-miR-3529-5p hsa-miR-92a-3p hsa-miR-149-3p hsa-miR-211-5p hsa-miR-4520-5p hsa-let-7c-5p hsa-miR-6130
hsa-miR-4668-3p hsa-miR-4796-3p hsa-miR-519d-3p hsa-miR-30c-5p hsa-miR-4510 hsa-miR-4755-3p hsa-miR-1321 hsa-miR-4534 hsa-miR-149-5p hsa-miR-30d-5p hsa-miR-484 hsa-miR-93-5p hsa-miR-155-5p hsa-let-7e-5p hsa-miR-3184-5p hsa-miR-664a-5p hsa-miR-6863 hsa-miR-6133 hsa-miR-6127 hsa-miR-127-5p hsa-miR-4672 hsa-miR-186-5p hsa-miR-323b-5p hsa-miR-193b-3p hsa-miR-4728-5p
hsa-miR-4794 hsa-miR-4328 hsa-miR-192-5p hsa-let-7b-5p hsa-miR-6883-5p hsa-miR-33a-3p hsa-miR-3689d hsa-miR-665 hsa-miR-4500 hsa-miR-202-3p hsa-miR-20a-5p hsa-miR-494-5p hsa-miR-4710 hsa-miR-655-5p hsa-miR-6826-3p hsa-miR-142-3p hsa-miR-4700-3p hsa-miR-4756-5p hsa-let-7f-5p hsa-miR-20b-5p hsa-miR-34a-5p hsa-miR-106b-5p hsa-miR-6785-5p hsa-miR-6831-5p hsa-miR-5006-5p
hsa-miR-6768-5p hsa-miR-548ah-5p hsa-miR-106a-5p hsa-miR-526b-3p hsa-let-7d-5p hsa-miR-6778-3p hsa-miR-2276-5p hsa-miR-98-5p hsa-miR-6873-5p hsa-miR-342-3p hsa-miR-4739 hsa-miR-26a-5p hsa-miR-6083 hsa-miR-4316 hsa-miR-425-5p hsa-miR-3064-5p hsa-miR-100-5p hsa-miR-582-5p hsa-miR-1-3p hsa-miR-8082 hsa-miR-101-3p hsa-miR-1294 hsa-miR-3169 hsa-miR-30a-5p hsa-miR-30b-5p
hsa-miR-30e-5p hsa-miR-6851-5p hsa-miR-6887-3p hsa-miR-6840-3p hsa-miR-6888-5p hsa-let-7i-5p hsa-miR-4515 hsa-miR-24-3p hsa-miR-3927-3p hsa-miR-4768-3p hsa-miR-6807-5p

microRNA set: ribonucleoside diphosphate metabolic process (GO:0009185)
